Organism: Homo sapiens
Source: DISEASES (Jensen lab), experiments channel; confidence from 1 to 5

Genes annotated directly: confidence 1, TIGA (282):
AAGAB, ABHD2, ABI3, ACTRT2, AHDC1, AKIP1, AMH, ANKUB1, AP3D1, AP4B1, ARHGAP42, ARHGEF26, ASIC5, ATIC, ATP2A2, ATP8B2, ATPAF2, AXL, B3GNT3, B3GNT8, B4GALNT2, B9D2, BCAS3, BCKDHA, BCL2L15,
BMP1, BRCA2, C12orf43, C2CD4D, CABIN1, CAMK2G, CAPG, CARD9, CBX5, CCDC187, CCDC63, CCDC71, CCDC97, CD109, CELF3, CELSR3, CFAP299, CHCHD1, CHRNB4, CIMIP7, CLEC18A, COL7A1, CTSD, CUX2, CXCL12,
CYP20A1, DAB2IP, DCLRE1B, DENND2B, DHX36, DMAC2, DMPK, DMWD, DNAJC10, DNLZ, DOCK6, DOT1L, DPH1, DRC3, DRG2, DUSP8, EDN3, EMILIN3, ENTR1, ERICH4, ERP29, EXOSC5, FBXO46, FCHO1, FDX1,
FGD5, FGD6, FGF5, FGR, FHIP2B, FHL5, FIGN, FKTN, FLT1, FN1, FOXA3, FSD1L, GGT5, GID4, GNGT2, GOLPH3, GPR149, GPSM1, HDAC9, HDGFL1, HERPUD2, HIC1, HIPK1, HNF1A, HNRNPUL1,
HR, IFI6, IFITM10, IFT81, IGFBP1, IGFBP3, IHO1, IL1RN, IL36A, IL36B, IL36G, IL36RN, IL38, IL6R, IMPDH2, INPP5E, INSL3, INTS10, IP6K2, IPO9, IRF2BP1, IRX1, ITGA1, ITGA2, ITGB5,
IZUMO4, JAK3, JCAD, JSRP1, KALRN, KDM7A, KLHDC8B, KRTAP5-1, KRTAP5-2, KRTAP5-3, KRTAP5-5, KRTAP5-6, LAMB2, LGI3, LINGO4, LMOD1, LPIN3, LPL, MAP1S, MEIOSIN, MILR1, MOB3A, MRPL9, MSL2, MYL2,
MYO15A, MYPOP, N4BP2L1, N4BP2L2, NAA25, NAV1, NCKIPSD, NCOR2, NDST2, NDUFA12, NOA1, NR2C1, NR2C2, NUDT18, OASL, OAZ3, OLFML3, OR52E4, OR52E5, OR52E6, OR52E8, OR52N1, OR52N2, OR56A3, OR56A5,
OVCA2, PAN3, PARP12, PDE1A, PDLIM5, PDZD2, PECAM1, PELO, PFN2, PHB1, PHOSPHO1, PHYHIP, PID1, PIWIL2, PLCG1, PLCL2, PLEKHJ1, PMPCA, POFUT4, POLR2B, POLR3D, POU5F1, PPP2R3A, PRDM16, PRDM8,
PRKAR2A, PSD4, PTPN22, QARS1, QKI, QPCTL, QRICH1, RASGEF1B, RDX, REEP4, REST, RIIAD1, RNF13, RORC, RPL27A, RSBN1, RSPH6A, RTN4RL1, SCARB1, SEC16A, SEC24C, SF3A2, SFTPC, SFXN2, SHE,
SHISA4, SIX5, SLC17A5, SLC26A6, SLC2A12, SLC44A3, SMAD3, SMG6, SNAPC4, SNX27, SPECC1L, SPINK2, SPPL3, STAG1, SUSD2, SVIL, SYMPK, TAL2, TBC1D5, TBX20, TBXAS1, TDRD10, TDRKH, TEX2, TGFB1,
THADA, THEM4, THEM5, TIMM17A, TMEM116, TMEM38B, TMEM89, TMEM91, TNFSF18, TNS1, TOM1L2, TRAFD1, TRIB1, TRIM5, TTLL11, TWIST1, UBC, UBE2Q1, UFL1, UMPS, UNC13A, UQCRC1, USP19, VEZT, WASF2,
WWP2, YTHDF3, ZFP36L2, ZHX3, ZNF652, ZNF831, ZSWIM8

Genes annotated directly: confidence 2, TIGA (166):
ABCB8, ACAD10, ADAMTS7, ADGRL3, AGAP3, AIDA, ALDH2, ANKRD63, APOB, APOC1, APOC2, APOC4, APOE, ARMC8, AS3MT, ASIC3, ATG9B, ATP2B1, ATXN2, BCAM, BLM, BORCS7, BRAP, BROX, BSND,
BUB1B, C2orf68, CARF, CCDC85C, CCDC9B, CDK5, CDKN2A, CDKN2B, CELSR2, CH25H, CLPTM1, CNNM2, COL4A1, COL4A2, COL6A3, COPS8, CTSH, CXCL6, CXCL8, CYP17A1, CYP46A1, DISP2, DMRTA1, DYNC2H1, EDNRA,
ELAPOR1, EML1, ESYT3, FAM177B, FASTK, FES, FURIN, GABPB2, GALNT4, GGCX, GLP1R, GUCY1A1, GUCY1B1, HDDC3, HECTD4, HHIPL1, HHIPL2, HLA-B, HLA-C, HOXC4, HOXC5, HOXC6, ICA1L, IFIT2, IFIT3,
INAFM2, KANK2, KCNE2, KCNH2, KCNK5, KLHDC10, KNSTRN, LDLR, LINC02881, LIPA, LPA, LYSMD1, MAN2A2, MAPKAPK5, MARCHF1, MAT2A, MED22, MIA3, MLPH, MORF4L1, MRAS, MRPS6, MYBPHL, NBEAL1, NECTIN2,
NME9, NOS3, OBP2B, PAK6, PCSK9, PDGFD, PHACTR1, PHGR1, PIP5K1A, PLCB2, PLG, PLPP3, POC1B, PRC1, PSMD4, PSRC1, PTPN11, RCCD1, RELB, RNF181, RPL6, RPL7A, SARS1, SAYSD1, SCNM1,
SEMA6C, SH2B3, SH2D6, SLC4A2, SMARCA4, SMUG1, SORT1, SPC24, SURF1, SURF2, SURF4, SURF6, SV2B, TAF1A, TBPL1, TCF21, TDRD15, TIPE2, TLE2, TLE6, TMEM150A, TMEM61, TMOD4, TMUB1, TOMM40,
UBE2H, UNC45A, USP24, USP39, VAMP5, VAMP8, VPS33B, VPS72, WBP1L, WDR12, ZC3HC1, ZNF554, ZNF555, ZNF556, ZNF57, ZNF77

Term: myocardial infarction
A coronary artery disease characterized by myocardial cell death (myocardial necrosis) due to prolonged ischaemia.
Identifier: DOID:5844
Synonyms: Cardiovascular Stroke; cardiovascular strokes; heart attack; Heart Attacks; LRP8-RELATED CONDITION; Myocardial Infarct
Parent terms: is a coronary artery disease; is a Myocardial Ischemia
